Organism: Danio rerio
Source: Alliance of Genome Resources disease annotations
Evidence codes: IEA electronic annotation; TAS traceable author statement

Associated genes (2):
- cdk4 (cyclin dependent kinase 4): implicated via orthology, IEA based on CAK1 (Sce)
- ctns (cystinosin, lysosomal cystine transporter): implicated, TAS (sa14661) PMID:28198397; TAS (sa14661) PMID:34943802; TAS (sa14661) PMID:32503896; 6 more | implicated via orthology, IEA based on CTNS (Hsa), Ctns (Mmu), Ctns (Rno), ERS1 (Sce), ctns-1 (Cel); IEA based on CTNS (Hsa)

Disease: cystinosis
A lysosomal storage disease characterized by the abnormal accumulation of cystine in the lysosomes. It follows an autosomal recessive inheritance pattern and that has material basis in mutations in the CTNS gene, located on chromosome 17.
Identifier: DOID:1064
Synonyms: CTNS; cystine diatheses; Cystine Diathesis; Cystine Disease; cystine diseases; Cystine Storage Disease
Parent terms: is a autosomal recessive disease; is a lysosomal storage disease
